PMC6308911-mmc1.xlsx-ChEA IR IGH NGH-Unnamed 39 INSR
Homo sapiens, Enrichr library Rummagene kinases

Study: PMC6308911
Set type: gene sets mined from supplementary tables of open-access papers
Resource: https://rummagene.com/

Genes (17):
- ACVR2A (activin A receptor type 2A)
- APOB (apolipoprotein B)
- BCL2L1 (BCL2 like 1)
- CD302 (CD302 molecule)
- DAB1 (DAB adaptor protein 1)
- EEF1A2 (eukaryotic translation elongation factor 1 alpha 2)
- ELMO1 (engulfment and cell motility 1)
- FOXC2 (forkhead box C2)
- LRFN4 (leucine rich repeat and fibronectin type III domain containing 4)
- MICALL1 (MICAL like 1)
- N4BP2 (NEDD4 binding protein 2)
- PI15 (peptidase inhibitor 15)
- RAMP1 (receptor activity modifying protein 1)
- RBMS3 (RNA binding motif single stranded interacting protein 3)
- SCUBE3 (signal peptide, CUB domain and EGF like domain containing 3)
- SFRP2 (secreted frizzled related protein 2)
- ZNF423 (zinc finger protein 423)
